Gene list: L-Glutamine (HMDB00641)
Species: Homo sapiens
Database: Enrichr library HMDB Metabolites
Set type: enzymes and proteins linked to a metabolite
Resource: http://www.hmdb.ca/downloads

Genes (26):
ASNS, CAD, CTPS1, CTPS2, F13A1, GATB, GFPT1, GFPT2, GLS, GLS2, GLUL, GMPS, KYAT1, NADSYN1, PFAS, PPAT, QARS, QRSL1, SLC1A5, SLC38A3, SLC7A8, TGM1, TGM2, TGM3, TGM5,
TGM6
